Set: purine nucleobase transport
Species: Homo sapiens
Database: Harmonizome dataset GO Biological Process Annotations 2025
Description: The directed movement of purine bases, one of the two classes of nitrogen-containing ring compounds found in DNA and RNA, into, out of or within a cell, or between cells, by means of some agent such as a transporter or pore. (Gene Ontology, GO_0006863)
Link: http://amigo.geneontology.org/amigo/term/GO:0006863
Set type: biological process
Association: gene-biological process associations from curated gene annotations
Measurement: association by literature curation

Genes (10):
AQP9, SLC29A3, SLC29A2, SLC28A3, SLC29A1, VDAC3, SLC28A2, SLC43A3, SLC28A1, SLC23A3
